# spindle midzone assembly

Organism: Homo sapiens
Source: Harmonizome dataset GO Biological Process Annotations 2015
Set type: biological process

The cell cycle process in which aggregation, arrangement and bonding together of a set of components to form the spindle midzone. The spindle midzone is the area in the center of the spindle where the spindle microtubules from opposite poles overlap. (Gene Ontology, GO_0051255)

Genes (9):
AURKB, AURKC, KIF23, KIF4A, KIF4B, LZTS2, MAP10, MLH1, RACGAP1

Link: http://amigo.geneontology.org/amigo/term/GO:0051255
